# acetyl-CoA C-acetyltransferase activity

Organism: Homo sapiens
Source: Gene Ontology annotations
Aspect: molecular function
Evidence codes: EXP inferred from experiment; IBA biological aspect of ancestor; IDA direct assay; IEA electronic annotation; IMP mutant phenotype; ISS sequence or structural similarity; TAS traceable author statement

Catalysis of the reaction: 2 acetyl-CoA = CoA + acetoacetyl-CoA.

Genes annotated directly (6):
- ACAA1 (acetyl-CoA acyltransferase 1): enables, IEA; ISS
- ACAA2 (acetyl-CoA acyltransferase 2): enables, IDA PMID:25478839; IEA; IBA
- ACAT1 (acetyl-CoA acetyltransferase 1): enables, EXP PMID:1715688; IDA (part of coenzyme A biosynthetic process; part of acetyl-CoA catabolic process) PMID:17371050; IMP (occurs in fibroblast; part of L-isoleucine catabolic process; occurs in fibroblast; part of ketone body catabolic process) PMID:1979337; TAS PMID:1979337; 5 more
- ACAT2 (acetyl-CoA acetyltransferase 2): enables, IDA PMID:7911016; IEA; IBA
- HADHA (hydroxyacyl-CoA dehydrogenase trifunctional multienzyme complex subunit alpha): enables, TAS PMID:8135828
- HADHB (hydroxyacyl-CoA dehydrogenase trifunctional multienzyme complex subunit beta): enables, IBA; IEA

Identifier: GO:0003985
Parent terms: is a acetyl-CoA C-acyltransferase activity; is a C-acetyltransferase activity
